# TLP6 (AT1G47270)

Organism: Arabidopsis thaliana
Source: AGRIS AtRegNet

Confirmed direct targets, PMID 25533953 (1):
C4H
